Carboxypeptidase
Homo sapiens, Human Protein Atlas

Genes (37):
AGBL3 CPM CTSA MATCAP1 CPO CPE CPB1 PRCP CPA6 CPN1 CPA2 AGBL5 CPVL VASH1 CPA3 CNDP1 FOLH1 CPXM1 CPD NAALAD2 AGBL1 CPZ CPA4 AGBL2 AGBL4
CPA1 CNDP2 PM20D2 ACE AGTPBP1 MATCAP2 SCPEP1 CPQ ACE2 CPA5 VASH2 CPB2
